positive regulation of mast cell activation
Rattus norvegicus, Gene Ontology annotations

Any process that activates or increases the frequency, rate, or extent of mast cell activation.

Identifier: GO:0033005
Parent terms: is a positive regulation of leukocyte activation; is a regulation of mast cell activation
Regulates: positively regulates mast cell activation
Child terms with annotated genes: positive regulation of mast cell activation involved in immune response (1); positive regulation of mast cell activation by Fc-epsilon receptor signaling pathway (1)
Aspect: biological process
Evidence codes: IBA biological aspect of ancestor; IMP mutant phenotype; ISO sequence orthology

Genes annotated directly (6):
- Cd300lb (CD300 molecule-like family member b): acts upstream of or within, ISO
- Cftr (CF transmembrane conductance regulator): involved in, IMP PMID:11781380
- Havcr1 (hepatitis A virus cellular receptor 1): acts upstream of or within, ISO | involved in, IBA
- Havcr1l1 (hepatitis A virus cellular receptor 1 like 1): involved in, IBA
- Havcr1l2 (hepatitis A virus cellular receptor 1 like 2): involved in, IBA
- Timd2 (T-cell immunoglobulin and mucin domain containing 2): involved in, IBA

Genes annotated directly: involved in, ISO (4):
- Cd226 (CD226 molecule)
- Crlf2 (cytokine receptor-like factor 2)
- Nectin2 (nectin cell adhesion molecule 2)
- Tslp (thymic stromal lymphopoietin)

Further genes annotated to more specific terms (2):
- Sphk2 (sphingosine kinase 2)
- Nr4a3 (nuclear receptor subfamily 4, group A, member 3)
